Transcription factor: DLX2 (distal-less homeobox 2)
Species: Homo sapiens
Database: ChEA3 tissue library, lymphatic
Content: genes co-expressed with the factor in samples of this tissue

Co-expressed genes (300):
ALX1, VGF, TRNP1, IRX5, ZNF560, DLX1, WNT5A, SLC20A1, AOX1, RGMB, FOXL1, PCDHGA12, FN1, NEFH, COL25A1, TWIST1, CDKN2A, CPA4, PLOD2, ITGA5, FZD2, PHLDA2, UCN2, GCK, IGFN1,
BTG4, NIBAN2, SLC45A2, PKD1, OMP, SERPINE1, NPTX2, RTN4RL1, LGALS3BP, PFN2, ECM1, FOXE3, FBN2, TAF7L, SMIM45, EXTL2, FOXD1, ELOVL3, AC234582.2, TEX15, ANKRD36P1, TMEM59L, YAP1P1, UCHL1, RP11-359E7.3,
CTSB, ARL9, CTD-3162L10.5, GPC1, LOXL2, TIMP1, SHC1, TFAP2A, AC004870.5, BMP1, PCDHGC5, TMEM179, CLEC11A, IFI6, TUBB3, RP5-1121H13.1, CGB8, AC009237.17, AC009238.7, GPRIN1, RP11-478C6.5, MT2A, POPDC3, SLC6A15, F3,
FGF5, TENT5D, COL5A2, KRTAP2-3, CTB-60B18.10, HMGA2, CDKN2B, BIN1, MTND6P3, MEIS3P1, CGB7, RP11-501C14.7, PLEKHG4, RP11-270L13.1, KIAA1755, CNP, TUSC3, MTCL3, IFNE, HOXC8, BRME1, CCN2, GLB1L, CAPN2, SLC9A1,
GPR39, ARSI, COLGALT1, CHPF, IL36R, IFIT1, CFAP184, EVA1B, MESP2, ITGA3, NRCAM, QPCT, LLGL1, CTB-60B18.22, GBX1, ZNF311, XXBAC-BPG32J3.22, NXF3, MEIS3P2, CH17-472G23.1, RIN1, SATB2, CYTL1, NLRP10, HPCAL1,
COL1A2, ENC1, FKBP10, SERPINH1, FBLL1, PLIN3, SRPX2, LAMA1, AC009133.22, HSPA8P6, EVC, IGFBP2, RTN4, RP11-67P15.1, GPR62, LY6E, ZFR2, MAGED1, MINPP1, ARMCX2, GPX8, RPSAP27, RP11-1085N6.1, MDK, AC009299.5,
RP1-186E20.1, RP11-529A4.4, FOXL2, DCBLD2, NRSN2, RIGI, SNAP25, SLC16A8, GGTLC4P, TMEM201, CCNB3, HRH1, RP11-80H5.5, IFNB1, GPSM1, MX2, BCL2L2-PABPN1, NBPF4, SYDE1, IL12A, RAB38, SLC10A4, PPP1R12BP1, QSOX1, GLIS1,
CMPK2, SNPH, HELZ2, EN2, ISG15, RP3-403A15.5, MRC2, COL7A1, KHSRP, GALNT5, TLR3, USP18, OASL, FKBP14, GBX2, GPR156, DLL3, SPON2, EGR4, GANAB, CBARP, NKX2-6, OAS2, ITGB5, A4GNT,
RP11-22C8.1, TUBB2A, WLS, STX1A, IGF2BP1, STRA6, RP11-79P5.3, TRAM2, RAD21L1, BCL2L13, ZNF703, RP11-603B24.2, C1orf122, ANKH, LAMB1, MYO19, RP11-566K11.2, KRT8P14, LTBP1, MARVELD1, KRT8P47, TMEM158, SPX, TRPC3, MX1,
KIF7, CTD-2278I10.6, PEG10, KRT34, PTGES, RP11-163O19.8, RP11-989E6.13, SENP3, ZNF541, RP1-290F12.3, RP11-119H12.4, UBTD1, PCOLCE, AGPAT1, LRRIQ1, SEMA3C, CGB1, HOXC5, SOX12, SLC52A2, AC002310.11, SPATS2L, GLIPR1, NAB2, CKAP4,
RPL7P55, ACTRT3, PPIAP9, OR4E1, RP11-793I11.1, OAS3, CUL7, LY6K, BTF3P10, ZSWIM2, NACC1, PLD3, NETO2, IKBIP, CATSPERQ, FERD3L, GSTT2B, MATN3, RP11-529A4.7, RPS3AP40, HSPB1P1, KLF17, POPDC1, CLMP, KRTAP1-5,
CTB-60B18.6, DIRAS3, DHX33, GPR150, GBA1, RP13-395E19.2, IFIT3, HMGN1P20, ARF4, ATAD3A, ANXA2P1, CLIC4, DUSP5P1, RPS20P24, COL1A1, ANKRD13B, CHPF2, NCLN, HSPD1P7, CAD, GAPDHP67, NKPD1, GDF5, LHB, NHLRC1
